decreased apoptosis in neural plate border
Xenopus laevis, Xenbase phenotype annotations

A decreased occurrence of apoptotic process in neural plate border.

Identifier: XPO:0137369

Genes whose perturbation gives this phenotype (2):
- mcrs1.L (microspherule protein 1 L homeolog): morpholino injection PMID:32891623
- mcrs1.S (microspherule protein 1 S homeolog): morpholino injection PMID:32891623
